Modoc virus envelope protein
Homo sapiens, Enrichr library Virus-Host PPI P-HIPSTer 2020

Set type: human proteins that interact, or are predicted to interact, with a virus or viral protein
Resource: http://phipster.org/

Genes (58):
ESR1, SRC, EZR, PSMD4, BRCA1, NTRK1, CTLA4, CD8A, TRGV3, SIRPA, IGSF9, YWHAG, ITGB1, ELAVL1, CUL1, LILRB2, DIAPH1, SIRPB2, B2M, UBD, ATM, YWHAE, HAPLN2, KIR3DS1, STAT3,
STAT1, VARS1, SQSTM1, SFN, IGSF8, FN1, TTN, BAG3, YWHAZ, CD4, APP, EGFR, UBC, CD7, PFAS, SRPK2, ARHGEF4, CSNK2A1, MSN, YWHAH, VCAM1, YWHAQ, CUL3, GRB2, VCP,
ITGA4, EP300, HSPA4, FASLG, YWHAB, RAD23B, LILRB1, H2BC21
